Organism: Candida albicans SC5314
Source: Gene Ontology annotations
Aspect: biological process
Evidence codes: IBA biological aspect of ancestor

Genes annotated directly (1):
- CAALFM_CR10170CA (asparaginase): involved in, IBA

GO term: L-asparagine catabolic process
The chemical reactions and pathways resulting in the breakdown of L-asparagine.
Identifier: GO:0006530
Synonyms: asparagine breakdown; asparagine catabolism; asparagine degradation
Parent terms: is a amino acid catabolic process; is a proteinogenic amino acid catabolic process
